Organism: Danio rerio
Source: ZFIN single-gene phenotypes, by affected structure or process
Aspect: zebrafish anatomy

Genes whose perturbation gives this phenotype (1):
- ift38 (intraflagellar transport 38): (increased size) cluap1<hi3959aTg/hi3959aTg> (AB/TU) ZDB-PUB-111129-9

Further genes annotated to more specific terms (23):
cdc42, tmem260, bbs4, ponzr1, tulp3, usp38, trpm7, alms1, gla, npc1, clcn7, cep55l, fn1a, ncapg2, tbc1d32, f11r.1, ift88, pacsin2, cdk20, ctns, wnt5a, ocrl, lrp2a

Phenotype: renal duct
Tubes in the kidney that collect and transport urine.
Identifier: ZFA:0005289
Parent terms: is a duct; part of kidney
Child terms with annotated genes: renal tubule (23); proximal convoluted tubule (8); proximal straight tubule (2); distal early tubule (1); collecting duct (1)
